# urinary tract infection

Organism: Mus musculus
Source: Rat Genome Database disease ontology annotations
Evidence codes: IEP expression pattern; IMP mutant phenotype; ISO sequence orthology

An urinary system disease that is characterized by an infection in any part of the urinary system, including the kidneys, ureters, bladder or urethra.

Genes annotated directly (12):
- Cxcl15 (C-X-C motif chemokine ligand 15): treatment, ISO PMID:28011398
- Cxcr1 (C-X-C motif chemokine receptor 1): ISO PMID:21151974
- Cxcr2 (C-X-C motif chemokine receptor 2): IMP PMID:18401338
- Hspa1b (heat shock protein family A (Hsp70) member 1B): ISO PMID:20379347
- Il18 (interleukin 18): ISO PMID:19171043
- Il1a (interleukin 1 alpha): IEP PMID:21690238; ISO PMID:19171043
- Il1b (interleukin 1 beta): IMP PMID:20886104; ISO PMID:19171043
- Lcn2 (lipocalin 2): ISO PMID:24937428 | ameliorates, IMP PMID:24937428 | disease progression, IEP PMID:25398327 | treatment, ISO PMID:24937428
- Nos2 (nitric oxide synthase 2, inducible): ISO from CTD PMID:9011564
- Pomc (pro-opiomelanocortin-alpha): ISO from CTD PMID:6254450
- Tlr2 (toll-like receptor 2): susceptibility, ISO PMID:18001294
- Tlr4 (toll-like receptor 4): ISO PMID:21151974 | susceptibility, ISO PMID:19543401

Shown not to apply (1):
- Cxcr1 : no association, ISO PMID:38339925

Further genes annotated to more specific terms (5):
- Cd1d1 (CD1d1 antigen)
- Ctla4 (cytotoxic T-lymphocyte-associated protein 4)
- Il5 (interleukin 5)
- Stat6 (signal transducer and activator of transcription 6)
- Cd209b (CD209b antigen)

Identifier: DOID:0080784
Synonyms: urinary tract infections; UTI
Parent terms: is a bacterial infectious disease; is a urinary system disease
Child terms with annotated genes: urinary schistosomiasis (4); bacteriuria (1)
